MAP3K14 (mitogen-activated protein kinase kinase kinase 14)
Homo sapiens, KEA3, ARCHS4.coexp library

Content: genes co-expressed with the kinase across public RNA-seq samples

Co-expressed genes (300):
SYMPK AP5B1 DOCK10 IRF1 SIDT2 CCDC69 PPP1R16B ARHGAP9 WAS RAB43 IL4R MYO1F CSNK1G2 ADCY7 LENG8 SIRPB2 ADAM8 TFEB CD79A DENND1C ARHGEF1 UBA7 USF2 IL6R SBNO2
PRKCD SP110 WDTC1 CFLAR CSF2RB SH3BP2 ICAM3 RHOG CRTC2 KLF13 THEMIS2 NFAM1 NLRC5 NCF1B RAPGEF1 LILRA2 ITGAL ITGB2 SEMA4D HLA-DQB1 IKZF1 WDR81 PTPRC R3HDM4 P2RY8
CD4 RNF166 ANXA11 IL10RA SUN2 PSTPIP1 PACS1 FFAR2 PPM1M RAC2 CARD11 CD53 HLA-E PPP6R1 DENND3 NADK RELT DOCK8 TNIP1 LSP1 FCMR SAP25 BTG2 GRK2 CD19
FCHO1 CYTIP PTPN6 MAP2K7 LAPTM5 ZMIZ2 LRCH4 ZBTB7B ZBTB32 IRF9 LYN SPI1 LIMD2 PARP10 FNBP1 MAP3K11 DOK3 FGR TAP1 RCSD1 BCL3 RGS14 SECTM1 NCF1C FAM53B
TMC6 IRF4 MAN2B1 TCIRG1 KLF2 VASP SETD1B TTC7A GNAI2 MYO1G TGFB1 TBC1D17 STK10 TRABD EFHD2 NLRC3 LCP2 ADGRE5 RARA ZDHHC18 LILRA6 SEPTIN9 GMIP FGD2 SYTL1
ARHGAP4 APBB1IP DENND4B MICAL1 NIBAN3 RGS19 LFNG ARHGAP27 ARHGAP45 ARHGAP30 HLA-DMB MX2 CD7 P2RX5 LRRC25 RBM23 MKNK2 ACAP1 HLA-A DOCK2 EVL PLEKHA2 PPP1R9B PIK3CD ARID5A
HLA-C OGFR IRF5 EML3 ANAPC2 PTAFR CD37 HLA-DRB1 JADE2 PARVG SF1 HDAC10 SLC12A9 SIPA1 TMC8 TNFRSF14 ANKRD13D ETS1 CCDC88C DNM2 FMNL1 RFTN1 PPP1R18 PML WIPF1
PAX5 TRAF3 CLASRP WDFY4 CCDC88B HLA-DPB1 AKNA CLEC17A ARAP1 BTN3A1 RIN3 STAT5B NBEAL2 HCK STAT6 DPEP2 SMAP2 CCL22 SYK TEP1 HLA-DOA TYK2 ARHGEF18 GSDMD RIPOR2
TEPSIN PSD4 GAK LILRB3 MYO9B PGGHG ATP2A3 SH3BP1 MLLT6 MVP BMF TRAF1 FCER2 SPIB CYTH1 LILRB1 CARMIL2 RASGRP2 NLRP1 NOP53 IL16 MAP4K1 NFKB2 ITGAX MRTFA
CSK NLRP12 MOB3A ZNF316 TAP2 GRK6 KMT2B ZNF865 TMEM259 TNFRSF1B SASH3 PLEKHM1P1 ELF4 INPP5D TCF7 ARRB2 CYBA ATG16L2 CD22 CORO7 IRF3 EVI2B IL17RA CIITA MED15
RASSF5 FAM78A MED25 KDM6B ICOSLG SYNE3 CFP RPS6KA1 ABTB1 FGD3 CD74 BLK MCL1 APOBR HVCN1 LGALS9 FBRS PXN GPSM3 RASGRP4 C5AR1 CYTH4 RASAL3 ARHGAP25 CTDSP1
SSH2 PIK3R5 NCF1 AKAP17A PTK2B LCP1 PLCB2 HCLS1 XPO6 SHKBP1 ABCA7 ZAP70 UNC13D TBC1D10C PRKD2 EHBP1L1 RELB CORO1A RNF44 HLA-B PITPNM1 LY75 COTL1 ALOX5 PLEKHM1
